316 min post first-cleavage Ce
Caenorhabditis elegans, WormBase development annotations

The time period encompassing the 316th minute post first cleavage at 20 Centigrade with respect to Sulston's lineage tree.

Identifier: WBls:0000427
Parent terms: is a occurrent; is a C. elegans life stage occurring during enclosing embryo; part of enclosing embryo Ce

Genes expressed at this stage: WBPaper00040986 (71):
alr-1, ama-1, attf-4, B0310.2, C25D7.10, C50F7.5, cdc-5L, ceh-16, ceh-21, ceh-32, ceh-41, ceh-43, ceh-6, cep-1, cnd-1, dhhc-10, die-1, dpy-31, dsl-1, eef-1A.1, egl-27, egl-5, elt-1, elt-6, eor-1,
F16B12.6, F21D5.9, fkh-4, gadr-1, ges-1, glp-1, lin-11, lin-26, lin-32, lin-39, lsy-27, mab-5, madf-10, mir-57, mnm-2, moe-3, myrf-2, nfyb-1, nhr-171, nhr-23, nhr-25, nhr-49, nhr-68, nhr-69, pal-1,
pbrm-1, pgp-3, pha-4, R144.3, rad-54.L2, rbm-26, saeg-2, sdz-28, sma-9, sup-37, swsn-7, T22C8.3, tbx-11, tbx-8, tbx-9, tlp-1, tps-2, ttx-3, unc-130, vab-7, zip-8
